SHROOM2
Homo sapiens, Harmonizome dataset Pathway Commons Protein-Protein Interactions

shroom family member 2. The protein encoded by this gene shares significant similarities with the apical protein from Xenopus laevis which is implicated in amiloride-sensitive sodium channel activity. This gene is a strong candidate gene for ocular albinism type 1 syndrome. [provided by RefSeq, Jul 2008] (NCBI Entrez Gene Database, 357)

Link: http://www.ncbi.nlm.nih.gov/gene/357
Set type: interacting protein
Association: protein-protein associations from low-throughput or high-throughput protein-protein interaction data
Measurement: association by data aggregation

Genes (80):
- ABLIM1 (actin binding LIM protein 1)
- AFDN (afadin, adherens junction formation factor)
- AKT1S1 (AKT1 substrate 1)
- ARAF (A-Raf proto-oncogene, serine/threonine kinase)
- BAD (BCL2 associated agonist of cell death)
- BAIAP2 (BAR/IMD domain containing adaptor protein 2)
- BCAR1 (BCAR1 scaffold protein, Cas family member)
- BRAF (B-Raf proto-oncogene, serine/threonine kinase)
- C1QBP (complement C1q binding protein)
- CDK18 (cyclin dependent kinase 18)
- CEP250 (centrosomal protein 250)
- CGN (cingulin)
- CLASP1 (cytoplasmic linker associated protein 1)
- CLASP2 (cytoplasmic linker associated protein 2)
- CRTC1 (CREB regulated transcription coactivator 1)
- CSNK1A1 (casein kinase 1 alpha 1)
- DCAF7 (DDB1 and CUL4 associated factor 7)
- DENND4A (DENN domain containing 4A)
- EIF4E2 (eukaryotic translation initiation factor 4E family member 2)
- FAM53C (family with sequence similarity 53 member C)
- FOXO3 (forkhead box O3)
- FYN (FYN proto-oncogene, Src family tyrosine kinase)
- GRB2 (growth factor receptor bound protein 2)
- HDAC4 (histone deacetylase 4)
- HDAC7 (histone deacetylase 7)
- HSPA8 (heat shock protein family A (Hsp70) member 8)
- IRS2 (insulin receptor substrate 2)
- KIF1B (kinesin family member 1B)
- KIF1C (kinesin family member 1C)
- KIF23 (kinesin family member 23)
- KIF5B (kinesin family member 5B)
- KLC1 (kinesin light chain 1)
- KLC2 (kinesin light chain 2)
- KLC3 (kinesin light chain 3)
- KLC4 (kinesin light chain 4)
- KSR1 (kinase suppressor of ras 1)
- LARP1 (La ribonucleoprotein 1, translational regulator)
- LIMA1 (LIM domain and actin binding 1)
- LMO7 (LIM domain 7)
- LSR (lipolysis stimulated lipoprotein receptor)
- MAP3K2 (mitogen-activated protein kinase kinase kinase 2)
- MARK2 (microtubule affinity regulating kinase 2)
- MARK3 (microtubule affinity regulating kinase 3)
- MAST2 (microtubule associated serine/threonine kinase 2)
- MAST3 (microtubule associated serine/threonine kinase 3)
- NADK (NAD kinase)
- NCK1 (NCK adaptor protein 1)
- OSBPL3 (oxysterol binding protein like 3)
- PAK4 (p21 (RAC1) activated kinase 4)
- PARD3 (par-3 family cell polarity regulator)
- PDZD11 (PDZ domain containing 11)
- PFKFB2 (6-phosphofructo-2-kinase/fructose-2,6-biphosphatase 2)
- PKP2 (plakophilin 2)
- PRKCI (protein kinase C iota)
- PTPN14 (protein tyrosine phosphatase non-receptor type 14)
- RAB11FIP1 (RAB11 family interacting protein 1)
- RAB11FIP2 (RAB11 family interacting protein 2)
- RABEP1 (rabaptin, RAB GTPase binding effector protein 1)
- RAF1 (Raf-1 proto-oncogene, serine/threonine kinase)
- RASSF8 (Ras association domain family member 8)
- REEP1 (receptor accessory protein 1)
- SLC25A6 (solute carrier family 25 member 6)
- SRC (SRC proto-oncogene, non-receptor tyrosine kinase)
- SRGAP2 (SLIT-ROBO Rho GTPase activating protein 2)
- TBC1D1 (TBC1 domain family member 1)
- TBC1D4 (TBC1 domain family member 4)
- TIAM1 (TIAM Rac1 associated GEF 1)
- TP53BP2 (tumor protein p53 binding protein 2)
- TRIP11 (thyroid hormone receptor interactor 11)
- TSC1 (TSC complex subunit 1)
- TSC2 (TSC complex subunit 2)
- USP8 (ubiquitin specific peptidase 8)
- VAMP8 (vesicle associated membrane protein 8)
- YWHAB (tyrosine 3-monooxygenase/tryptophan 5-monooxygenase activation protein beta)
- YWHAE (tyrosine 3-monooxygenase/tryptophan 5-monooxygenase activation protein epsilon)
- YWHAG (tyrosine 3-monooxygenase/tryptophan 5-monooxygenase activation protein gamma)
- YWHAH (tyrosine 3-monooxygenase/tryptophan 5-monooxygenase activation protein eta)
- YWHAQ (tyrosine 3-monooxygenase/tryptophan 5-monooxygenase activation protein theta)
- YWHAZ (tyrosine 3-monooxygenase/tryptophan 5-monooxygenase activation protein zeta)
- ZFP36L2 (ZFP36 like 2 zinc finger CCCH-type)
